Gene list: positive regulation of actin filament polymerization (GO:0030838)
Species: Drosophila melanogaster
Database: FlyEnrichr library GO Biological Process 2018
Set type: genes annotated to a Gene Ontology biological process

Genes (21):
- capu (cappuccino)
- chinmo (Chronologically inappropriate morphogenesis)
- DAAM (Dishevelled Associated Activator of Morphogenesis)
- dco (discs overgrown)
- dia (diaphanous)
- IRSp53 (Insulin receptor substrate 53 kDa)
- Lam (Lamin)
- Mtl (Mig-2-like)
- Nup98-96 (Nucleoporin 98-96kD)
- Rack1 (Receptor of activated protein kinase C 1)
- RhoBTB (Rho-related BTB domain containing)
- RhoU (RhoU)
- sals (sarcomere length short)
- SCAR (SCAR)
- shi (shibire)
- spir (spire)
- Ssrp (Structure specific recognition protein)
- svr (silver)
- Vrp1 (Verprolin 1)
- WASp (WASp)
- Whamy (WHAMM and JMY related)
